aerobic electron transport chain
Saccharomyces cerevisiae S288C, Gene Ontology annotations

A process in which a series of electron carriers operate together to transfer electrons from donors such as NADH and FADH2 to oxygen to generate a transmembrane electrochemical gradient.

Identifier: GO:0019646
Parent terms: is a aerobic respiration; is a respiratory electron transport chain; part of oxidative phosphorylation
Child terms with annotated genes: mitochondrial electron transport, NADH to ubiquinone (1); mitochondrial electron transport, succinate to ubiquinone (9); mitochondrial electron transport, ubiquinol to cytochrome c (16); mitochondrial electron transport, cytochrome c to oxygen (15)
Aspect: biological process
Evidence codes: IEA electronic annotation; RCA reviewed computational analysis

Genes annotated directly (2):
- NDI1 (NADH-ubiquinone reductase (H(+)-translocating) NDI1): involved in, RCA
- COX3 (cytochrome c oxidase subunit 3): involved in, IEA

Complexes and other annotated entities (3):
- Mitochondrial respiratory chain complex IV, COX5A variant: involved in, RCA
- Mitochondrial respiratory chain complex III: involved in, RCA
- Mitochondrial respiratory chain complex II: involved in, RCA

Further genes annotated to more specific terms (37):
BI2, BI3, BI4, COB, COR1, COX1, COX12, COX13, COX2, COX4, COX5A, COX5B, COX6, COX7, COX8, COX9, CYC1, CYC7, CYT1, MTC3, PSD1, QCR10, QCR2, QCR6, QCR7,
QCR8, QCR9, RIP1, SDH1, SDH2, SDH3, SDH4, SDH5, SDH9, SHH3, SHH4, YFH1
